# glutamine degradation/glutamate biosynthesis

Organism: Homo sapiens
Source: HumanCyc, ConsensusPathDB

Genes (3):
ASNS, GLS, GLS2
